Organism: Sus scrofa
Source: Gene Ontology annotations
Aspect: biological process
Evidence codes: IEA electronic annotation

Genes annotated directly: involved in, IEA (7):
CLP1, DHX9, DICER1, PRKRA, TARBP2, TSN, TSNAX

GO term: RISC complex assembly
The process in which a single-stranded small RNA is incorporated within the RNA-initiated silencing complex (RISC). The assembly includes the maturation of the small RNA, the stabilization of the complex by accessory proteins of the RISC complex, duplex separation and the release of the second strand, forming a base-pairing complement complex that mediates gene silencing by small RNA.
Identifier: GO:0070922
Parent terms: is a protein-RNA complex assembly; part of regulatory ncRNA-mediated gene silencing
